ADAD vs Controls in excitatory clusters, downregulation
Homo sapiens, Enrichr library Enrichr Users Contributed Lists 2020

Set type: gene lists contributed by users
Resource: https://maayanlab.cloud/Enrichr

Genes (79):
ABCA5 ACYP2 AEBP2 ASIC2 ATG10 ATR BICDL1 BRAF CAPZA1 CDC14B CDC14C CFAP221 CHD6 CMC2 COX7A2L CRYM DCLK2 EFR3B EVI5 EXOC6 FAM222B FAM78B FBXO16 GAS2 GMDS
GPATCH2 GRK4 HSD17B12 KLHL32 LARP1B LIN52 MAST2 MIR9-2HG MLIP MPPED2 MRPL33 MTA3 MTMR7 NEK10 NIPAL2 NMD3 NME5 NUP93 PHACTR4 PKD2 PLXNC1 POGZ PSEN1 PTPN9 PXYLP1
REPS1 RGL1 RIC1 SARM1 SCAI SCFD2 SH3D19 SHC3 SHLD2 SLC13A3 SLC16A10 SLC1A1 SLC35D4 SNTB2 SOBP SPRED1 SSH2 SUMF1 TLK1 TMTC1 TPK1 TYW1 TYW1B UBAP2 VEZT
WSB1 ZKSCAN1 ZNF235 ZNF609
